# Meningoencephalocele

Organism: Homo sapiens
Source: Harmonizome dataset DisGeNET Gene-Disease Associations
Set type: disease
Association: gene-disease associations curated from genetic association studies
Measurement: genetic association by data aggregation from genome-wide association and other genetic association studies

Genes (7):
CSF2 FKRP FKTN LAMC2 LARGE1 POMT1 POMT2

Link: https://www.disgenet.org/browser/0/1/0/C0266456
